# intermediate filament bundle assembly

Organism: Canis lupus familiaris
Source: Gene Ontology annotations
Aspect: biological process
Evidence codes: IBA biological aspect of ancestor; IEA electronic annotation

The formation of the bundles of intermediate filaments. Intermediate filament-associated proteins (IFAPs) cross-link intermediate filaments with one another, forming a bundle or a network, and with other cell structures, including the plasma membrane. The organization of intermediate filaments and their supportive function in various cells types depends in large part on their linkage to other cell structures via IFAPs.

Genes annotated directly (4):
- NEFH (neurofilament heavy chain): involved in, IBA; IEA
- BBLN (bublin coiled coil protein): involved in, IEA
- PKP1 (plakophilin 1): involved in, IEA
- PKP2 (plakophilin 2): involved in, IBA; IEA

Further genes annotated to more specific terms (2):
- NEFL (neurofilament light chain)
- NEFM (neurofilament medium chain)

Identifier: GO:0045110
Parent terms: is a cellular component assembly; is a intermediate filament organization
Child terms with annotated genes: neurofilament bundle assembly (2)
